PMC2736328__F2
Homo sapiens, Harmonizome dataset PFOCR Pathway Figure Associations 2024

Transcriptional regulation of cytokine function in airway smooth muscle cells (Pathway Figure Optical Character Recognition, )

Study: PMC2736328
Link: https://pfocr.wikipathways.org/figures/PMC2736328__F2.html
Set type: pathway
Association: protein-pathway associations extracted from figures in published literature
Measurement: association by literature curation

Genes (10):
BCL10 IRAK4 MALT1 SRC SYK TNF TRADD TRAF2 TRAF3 TRAF5
